Organism: Schizosaccharomyces pombe
Source: PomBase single-locus phenotype annotations

Genes whose perturbation gives this phenotype (1):
- rqh1 (RecQ type DNA helicase Rqh1): rad12-502 (amino_acid_mutation, Not assayed or wild type, Enzyme assay data) PMID:7623848

Phenotype: abolished 5' deoxyribonuclease (pyrimidine dimer) activity
A molecular function phenotype in which 5' deoxyribonuclease (pyrimidine dimer) activity is absent.
Identifier: FYPO:0004029
Synonyms: 5' deoxyribonuclease (pyrimidine dimer) activity abolished
Parent terms: is a abolished catalytic activity; is a abnormal 5' deoxyribonuclease (pyrimidine dimer) activity
